chromosome 2q32-q33 deletion syndrome
Homo sapiens, GenCC gene-disease validity submissions

Identifier: MONDO:0012864

Genes (1):
- SATB2 (SATB homeobox 2): moderate (autosomal dominant, Ambry Genetics); strong (autosomal dominant, Labcorp Genetics (formerly Invitae)) PMID:17377962 PMID:23925499; definitive (autosomal dominant, G2P) PMID:12915443 PMID:17377962; supportive (autosomal dominant, Orphanet) PMID:29023086 PMID:31021519
